Organism: Dictyostelium discoideum
Source: Gene Ontology annotations
Aspect: molecular function
Evidence codes: IEA electronic annotation; ISS sequence or structural similarity

Genes annotated directly (1):
- dimt1l (dimethyladenosine transferase): enables, IEA; ISS

GO term: 18S rRNA (adenine(1779)-N(6)/adenine(1780)-N(6))-dimethyltransferase activity
Catalysis of the reaction: 4 S-adenosyl-L-methionine + adenine(1779)/adenine(1780) in 18S rRNA = 4 S-adenosyl-L-homocysteine + N(6)-dimethyladenine(1779)/N(6)-dimethyladenine(1780) in 18S rRNA.
Identifier: GO:0052909
Parent terms: is a rRNA (adenine-N6,N6-)-dimethyltransferase activity
